Relations of Homo sapiens LCN9 in MSigDB transcription factor motif sets, through Pathway Commons

LCN9 has its expression controlled by MYOD1; TCF3.